# tRNA (uracil(54)-C5)-methyltransferase activity, S-adenosyl methionine-dependent

Organism: Candida tropicalis MYA-3404
Source: Gene Ontology annotations
Aspect: molecular function
Evidence codes: IEA electronic annotation

Catalysis of the reaction: S-adenosyl-L-methionine + uridine54 in tRNA = 5-methyluridine54 in tRNA + H+ + S-adenosyl-L-homocysteine.

Genes annotated directly (2):
- CTRG_00733 (uncharacterized protein): enables, IEA
- TRM2 (Trm2p): enables, IEA

Identifier: GO:0030697
Synonyms: S-adenosyl methionine-dependent tRNA (m5U54) methyltransferase activity; S-adenosylmethionine-dependent tRNA (m5U54) methyltransferase activity; tRNA (uracil(54)-C(5))-methyltransferase activity, S-adenosyl methionine-dependent
Parent terms: is a S-adenosylmethionine-dependent methyltransferase activity; is a tRNA (uridine) methyltransferase activity
